Organism: Homo sapiens
Source: Harmonizome dataset DISEASES Text-mining Gene-Disease Association Evidence Scores
Set type: disease
Association: gene-disease associations from automated text-mining of biomedical literature
Measurement: association by text-mining

Genes (279):
SEC23B CYB5A ANK1 HBB HBE1 HBD HBG2 PKLR CYB5R3 SPTB SLC4A1 PKM SCN2A G6PD HBA1 HBA2 EPB41 KLF1 GPI EPB42 CDAN1 CYB5R4 CYB5R5 CYB5R1 CYB5R2
SPTA1 BCL11A FTL FTH1 MAN2A1 PGK1 PIGA HP NT5E HPR SAMHD1 HBS1L HBG1 RHAG TPI1 SHB SEC23A NPRL3 CD47 DMTN TFRC GSR TF SLC26A8 CDIN1
TAF3 GATA1 PFKM KCTD6 SEC24B DECR1 BLVRB SLC26A7 HK1 ADA GYPC PCMT1 ANK2 UGT1A1 ADD3 OSGEP DNM2 PRDX2 SOX6 ITPRID2 UGT1A6 ADD2 HAMP GYPA STOM
EPO HFE CD34 HPX EMC10 MYB HLA-C ANXA7 BLOC1S6 ICMT CAT MUSTN1 LSS PPP1R15B SLC6A6 AADAC LIN37 RHBDF1 SEC13 CYGB GPX5 GPX4 HBZ PRKG1 GH2
GPX1 CATSPER2 HJV ZNF274 MCFD2 HBQ1 ADD1 ACKR1 COG8 ALB SLC35G5 GGT6 EPOR GAPDH PGBD1 CSNK2A2 GGTLC1 RHD LCTL KEL CSNK2A1 PPP3R1 SOD2 AK1 ACIN1
RHCE DNMT1 CIC DOCK2 GGT5 CTSC OBSCN KIF23 CD79A SLC4A3 CD37 PDE7B GGT7 MB HDAC9 STRC STRCP1 PATJ ICAM4 SERPINC1 AQP1 PROS1 F5 ASPN MAFF
RPIA OR3A1 F2 SLC35A2 GDF15 OPLAH GBA2 SCARB2 GET1 CP NPR1 GUCY2C CD36 SORD VHL IGKV1D-42 ITGA2B CD59 PSMA2 JAK3 LAMA5 FOXG1 ALAD ABO IER3
LPIN2 ETHE1 AK2 SCARB1 TFR2 BATF2 FABP9 ALDOC ALPG ALPP ALPL ADK PRPS2 KL B4GALT6 RREB1 GGT2P FKBP4 A1BG SYCN LBR KAT6A GYPE SCAND1 KRT84
CES2 DFFA CYP1A2 VPS13A ZC3H12D TST RRM2B CDIPT F10 QPCT CAST AICDA ECI1 GSTA1 LMAN1 RBM23 HEPH MAN1B1 PMM2 CD55 MTHFR MBD1 MVK RPN2 SRSF1
TRPC6 BCAM BPGM PGAM2 PPIG CD44 SLC5A7 CYP2C19 CYS1 SIX5 P4HB ABCB6 PGAM1 CES1 RIPK4 ACP1 GPT HSPA1B CUL3 LAP3 ITGA2 SMPD1 SLC25A20 G6PC1 NAT1
CSF3 HGD IFNA2 CYP2E1 ACHE EPGN HSPB1 AHSP APEH UMPS MARS1 CD58 GAS6 COG2 ITCH PHF12 PPAN GSTA3 GSTA2 GSTA4 PTAFR PLAGL2 UGT1A3 F12 POLL
SRI PAX7 CRP F8

Set: congenital hemolytic anemia
